Gene set: PMC11053446__F6
Species: Homo sapiens
Database: Harmonizome dataset PFOCR Pathway Figure Associations 2024
Description: KEGG pathway analysis for DE mRNAs from cTECs infected with IBV DMV/1639 or IBV Mass41 (Pathway Figure Optical Character Recognition, )
Study: PMC11053446
Link: https://pfocr.wikipathways.org/figures/PMC11053446__F6.html
Set type: pathway
Association: protein-pathway associations extracted from figures in published literature
Measurement: association by literature curation

Genes (24):
- CD14 (CD14 molecule)
- CD40 (CD40 molecule)
- CD80 (CD80 molecule)
- CD86 (CD86 molecule)
- CTRL (chymotrypsin like)
- CTSK (cathepsin K)
- FADD (Fas associated via death domain)
- IRF3 (interferon regulatory factor 3)
- IRF7 (interferon regulatory factor 7)
- LBP (lipopolysaccharide binding protein)
- MYD88 (MYD88 innate immune signal transduction adaptor)
- STAT2 (signal transducer and activator of transcription 2)
- TAB2 (TGF-beta activated kinase 1 (MAP3K7) binding protein 2)
- TIRAP (TIR domain containing adaptor protein)
- TLR2 (toll like receptor 2)
- TLR3 (toll like receptor 3)
- TLR4 (toll like receptor 4)
- TLR5 (toll like receptor 5)
- TLR6 (toll like receptor 6)
- TLR9 (toll like receptor 9)
- TNF (tumor necrosis factor)
- TOLLIP (toll interacting protein)
- TRAF6 (TNF receptor associated factor 6)
- TYK2 (tyrosine kinase 2)
